microRNA set: alcohol dehydrogenase (NAD+) activity (GO:0004022)
Species: Mus musculus
Database: miEAA, GO Annotations indirect mature

microRNAs (2):
mmu-miR-181a-5p mmu-miR-301b-3p
